Organism: Homo sapiens
Source: Probes & Drugs

Targets (4):
- ALDH1A1 (aldehyde dehydrogenase 1 family member A1): biochemical pActivity 6.15
- MAPK1 (mitogen-activated protein kinase 1): biochemical pActivity 4.4
- SMN1 (survival of motor neuron 1, telomeric): biochemical pActivity 5.4
- RORC (RAR related orphan receptor C): biochemical pActivity 4.9

Compound: PD233711
